# TUHR4TKB KIDNEY

Organism: Homo sapiens
Source: Enrichr library Cancer Cell Line Encyclopedia
Set type: genes highly expressed in a cancer cell line relative to other lines
Resource: https://portals.broadinstitute.org/ccle/home

Genes (68):
ABCA17P, ADAMTSL3, ADAP2, ALPK3, APOL1, BHMT2, C5orf46, CA9, CALHM6, COXFA4L2, DENND2A, DEPP1, EGLN3, EGOT, ENPEP, ENPP3, ENTREP2, FABP7, FAM149A, FLG, FLJ45513, GAL3ST1, GCK, HNF1B, HOGA1,
KCNJ16, KCTD4, KLHDC7A, KRABD3, LFNG, LINC00312, LOC100506421, LOC100506498, LOC100652994, LOC339400, LOC729970, LRRN4, MACROD2, MMP7, NCKAP5, NPPB, NR1H4, PAPLN, PDE10A, PDZK1IP1, POLM, PORCN, PTCHD4, RAB42, RAB9B,
RARRES2, RASSF4, RRAD, SEMA5B, SLC15A4, SLC2A1, SLC3A1, SPATA18, SPINK13, SYNPO, SYT13, TM4SF18, TNFAIP6, TRIM55, UBR4, UGT1A6, UGT2A3, VCAM1
